Set: prps2
Organism: Homo sapiens
Source: Harmonizome dataset GeneRIF Biological Term Annotations
Set type: biological term
Association: gene-biological term associations from literature-supported statements describing functions of genes
Measurement: association by literature curation
phosphoribosyl pyrophosphate synthetase 2. This gene encodes a phosphoribosyl pyrophosphate synthetase that plays a central role in the synthesis of purines and pyrimidines. The encoded protein catalyzes the synthesis of 5-phosphoribosyl 1-pyrophosphate from ATP and D-ribose 5-phosphate. Alternate splicing results in multiple transcript variants. [provided by RefSeq, Mar 2010] (NCBI Entrez Gene Database, 5634)

Genes (3):
- IMPDH2 (inosine monophosphate dehydrogenase 2)
- PRPS2 (phosphoribosyl pyrophosphate synthetase 2)
- TYMS (thymidylate synthetase)
